Gene set: hsa-miR-548h
Species: Homo sapiens
Database: Harmonizome dataset TargetScan Predicted Nonconserved microRNA Targets
Link: http://www.targetscan.org/cgi-bin/targetscan/vert_70/targetscan.cgi?mirg=hsa-miR-548h
Set type: microRNA
Association: target gene-microRNA associations predicted using nonconserved miRNA seed sequences
Measurement: association by computational motif search

Genes (720):
GSTCD XAGE2 PARD3 ALG11 HNRNPA3 ZNF680 AP4E1 ADAM30 C5orf24 CCDC47 ADAMTSL5 AGTR1 EDIL3 ZNF506 ZNF792 SPDYE3 PIWIL3 MFN1 MAVS ADH5 SF3A1 C3orf80 RALA TRAM1L1 MGARP
PARP4 RNF149 RBBP8 CPSF2 NOS2 REG3G NDUFA7 F5 MPHOSPH8 CD163 NR2C1 UEVLD SMAD5 ACADL CD5L NUP54 CHST7 GULP1 CLDN16 STEAP4 ZNG1B ZNG1C ZNF649 ZNG1E AFDN
ZNG1A ZDHHC2 CDK6 CDCA3 CFAP44 SEC22C MARCHF6 CCNY PRLR PRKG1 ZNG1F HPGD B3GALT5 ZNF326 MDFIC EFHC2 NUP50 GABPB1 AK3 FAM221A FGF12 ATM SLC30A7 FBXO33 SLU7
SPDYE1 BTLA RO60 OPN1SW JAK2 PCDHB9 KIAA1586 BBS10 SNX16 MSANTD4 FCRL2 COQ6 CABCOCO1 CLDN12 ZNF124 RAD54B SMC6 STIM2 MEIOC KL CYBRD1 TRUB1 KIF20B TMEM65 PHYHIPL
METTL6 MZT1 NVL PCDH9 DRAM2 ASB3 MYOZ2 INSIG2 AQP3 RAB27B UTP3 CMPK2 LURAP1L SYT11 RAPGEF4 HERPUD1 C5orf22 AKIRIN1 ADIPOQ C1QTNF9 CREB1 SPDYE6 BRIX1 THAP1 GUCY1A1
ING1 CYP3A7 CCDC179 CLDN8 RFC3 KREMEN1 CPD MMUT LRRC7 FGG LIG3 CDCA4 CACNB4 MIPOL1 FYB2 LSM14A DEFA6 PIWIL1 IKBIP RIOX2 CCSER1 ANKRD26 KLHL23 ZNF322P1 DONSON
EVI2A CENPQ AKAP11 TNFSF10 ECPAS IQCJ PRKACB ACAT2 PHOSPHO2-KLHL23 ZNF184 DIRC1 PRPF39 SACS ORC5 HOXD13 DDX46 DIPK1A ZRANB2 PHF8 DNAJB4 SORCS1 GTF3C3 TTPA RBM24 PTGR2
GRIK2 ETNK1 INSIG1 PAPLN KRT222 KNSTRN SCML1 ADAMTSL3 ABI3BP GPSM2 TNFRSF21 GOLGA7 LYPD3 MED29 STOML3 CAMK4 TMEM64 CDO1 C10orf90 DHRS7 RAB39A RGPD5 DNAH8 SESTD1 BTBD18
LVRN ZNF239 HIPK1 B3GALNT1 STEAP2 AIDA TNIP2 LRRC34 NHLRC3 ZRANB3 C21orf91 CLVS1 PAQR9 CD9 NRK SOX7 FAM50B SANBR PRKAG2 ZNF273 ZNF23 CAMLG PDAP1 SCARF1 CHSY3
MROH9 TM6SF1 USP48 C3orf38 FMO5 PDLIM5 ZNF468 DPYS KRT28 DPY19L4 CHST9 ZMYND11 PCNP SPINK5 RGPD6 EXPH5 MTA1 PABPC5 PLEKHA1 RAB3GAP2 OTUD5 SCN7A NENF TDP2 RGPD8
FAM161A PAK1IP1 SRP9 SERPINB2 HLA-G ACSL4 UGT2B7 LACTB VSIG1 PARD6G AP1AR ABCA8 BMERB1 CDC14A CNTN5 DCK ABCB11 COMMD2 CWC22 SBF2 XCL2 SLC22A10 CKAP4 PCMT1 HNF4G
FAM20A XPNPEP1 PAFAH1B2 GFPT1 GOLGA5 ADAMDEC1 KDM7A TRIM15 KRT24 TOMM20L CYP20A1 MTCP1 IGF2BP3 C6orf118 DUT PPIL6 MIER1 TVP23C GREB1 NUGGC ISM1 THAP6 TPMT GJB7 SPACA1
GORASP2 TP53INP1 STAP1 CCDC137 TIAM2 MARCHF7 SDC2 XCL1 YPEL2 UNC45B RFPL2 GPR160 SGTB ERLIN2 ARRDC4 PEX3 MTMR6 NMNAT1 ENPP4 ZNF28 PARP12 CEP83 ZNF501 SAV1 SUPT3H
N4BP2 C9orf72 PHC3 MACIR COL11A1 PECR DNAJC10 BRWD1 ZNF624 PRIMPOL CKS2 PLEKHH2 ATRX SOX30 ZNF80 CD109 UBQLN2 TMEM242 FAM120C ADAM18 EPB41L5 ADSS2 PRKRA EFCAB13 SMARCE1
MARCKS IRF2BP2 TMX1 ZNF736 TWSG1 TFDP3 FDFT1 MAIP1 MAPKAPK5 RNASEH2B PROK2 DCTN6 ITGAM FAM135A WNK3 NCOR1 FAM111A C4orf33 TRIM36 BTBD7 MBIP NUFIP1 SCCPDH SKIL FGFR1OP2
SLC6A4 PPP3R2 STEEP1 PPEF2 CFDP1 NKAIN3 SCAMP1 CCNB1 SVIP ZFP91 TBC1D32 G3BP1 IFNL1 TRAM1 NRCAM DISC1 CHIC2 AHCTF1 HNRNPM HHEX ERCC6L2 NRG4 MTHFD1 ALG10 PCDH10
NEDD1 LIPA CSTF2T CFAP210 DPY19L2 L3HYPDH VLDLR MSH2 AKAP8 TAT RIMOC1 BOD1L1 APLF TMEM258 FBXL3 ANKRD20A2P MCIDAS ANKRD20A4P LRRC37B PTPRG RNF128 PSMC2 HSF2BP KRT15 ME2
FAM174A CXCL11 TPRG1 MTMR8 SELENOP PYROXD1 MIS18BP1 SHISAL2B TMEM69 ZNRF2 PRDM5 MYLK4 CCL26 ACBD3 FMNL2 ALDH3A2 CLDND1 DIAPH3 VPS41 MEX3D LNX1 ANKRD20A1 MTFR1 PDCD5 TNFAIP8
RFPL3 FAM114A2 SNX15 PARPBP CYP7B1 ECHDC1 PRDX6 CANT1 CSGALNACT2 GSDMA BPTF TSNAX DCAF8L1 LINC02909 OXNAD1 RBMX STAT1 CDV3 SHISA3 RNF138 HEMGN DUS4L LRRC75A GRM5 TPM1
ZBED11 NALCN PCDHB10 TMEM92 SYNM SLC39A11 ZNF492 THOC2 STX17 INPP5A ME1 CIP2A ERBB2 MTX2 SASS6 PBK KRIT1 TUSC1 ZC3H11A RPS23 SPOCK1 GTF2H3 PTPRR SLC71A1 WWP2
PIGA IL22RA2 KANSL2 ZNF765 RTN4 ZNF572 ABCA12 SEMA3E LRRIQ4 LRP2 WTAP RCN2 ARHGEF38 KCNC2 PGAM1 JHY CLCC1 MSTN RFX7 IRF8 PHLDA1 TCEAL4 POLI EPS8 WBP4
HLTF SNX14 PPIC ZBTB11 FERMT3 TMPRSS11F FOXJ3 CRIPT FSIP1 ZCRB1 SNCA NPNT DCAF13 GOPC SPDYE5 SPATA6L DHRS1 ZNF280B KIF15 CAGE1 EMP1 FDXACB1 MS4A12 FGA OIP5
ZKSCAN7 ELK3 WDR82 TRIM2 ASF1A PLAGL2 RNF111 PGAM4 ZNF587B APOBEC3G PYHIN1 HECTD2 LIMS1 HLA-A CA8 FZD6 PDE6D KLRC3 ZNHIT3 NDC1 ZNF627 ERCC6L CYSLTR2 ERG UGT8
CIRBP PREPL HPSE MSR1 ZNF814 CCDC90B SLFN5 CLEC2D PDE8B RFTN2 CLYBL MAP3K20 UTRN FHIP1A SPHKAP STK24 FNDC7 PLPP6 ZKSCAN3 HSPB8 CBFB LRRC58 EIF2AK2 OGN P2RY1
RAMAC ZNF117 METTL9 TMEM161B MRPL35 G2E3 DSC1 PRKAA2 VWA8 GPR171 TRPC5 SH3D19 SRSF3 PTPRC CLCN4 NBEA B3GALT2 RAD1 PLAG1 APOL4 LRRC42 VDAC2 FOXN2 ALG10B TRMT13
JADE1 GPR65 FBXO28 OCLN HEY1 GTF2H5 ARPC5 ZMYM1 TRIM37 RTN1 CAPN2 TRIM9 ANKEF1 CCN3 SBNO1 ATP11A ADAMTS2 HDIP1 RHPN2 EFCAB5 DPH6 RNF146 SMIM3 PRPF4 DUSP19
SGPP1 TSN SYNJ2BP OR4C11 SDHB UBP1 RPS6KA5 NAALAD2 ATRN TSPYL6 UBE2F LRRN3 UFM1 ZNF148 PLEKHG4B PTPRE MRPL1 TLR7 SMIM10 MAB21L3 FRMD6 DCLK1 ABCC4 OMA1 SERINC5
METTL15 POLR1D SLAIN1 CELSR3 BEX4 DPP8 PURG CEP97 TMEM167B CSTB STK35 EFEMP1 SEC24B YY2 ZC3HAV1L AHSA2P SMG1 SLC9A2 SETD3 VTA1 LRAT RAD51AP1 CUL4A ASZ1 GASK1A
FRG2 PLPPR5 PHRF1 ZDHHC13 RBM44 EXTL2 EPCIP CCDC39 OTUD6B FERRY3 EXOSC7 AMFR SLC7A1 JUND CHN1 EHMT1 ATPSCKMT SLC25A30 GPM6B GSPT2
